# meiotic chromosome segregation

Organism: Mus musculus
Source: Gene Ontology annotations
Aspect: biological process
Evidence codes: IBA biological aspect of ancestor; IEA electronic annotation; IMP mutant phenotype; ISO sequence orthology

The process in which genetic material, in the form of chromosomes, is organized into specific structures and then physically separated and apportioned to two or more sets during M phase of the meiotic cell cycle.

Genes annotated directly (6):
- Mlh1 (mutL homolog 1): acts upstream of or within, IMP PMID:12217320
- Ncaph (non-SMC condensin I complex, subunit H): acts upstream of or within, IMP (occurs in oocyte) PMID:21795393
- Nuf2 (NUF2, NDC80 kinetochore complex component): involved in, IBA
- Sgo1 (shugoshin 1): acts upstream of or within, ISO PMID:18331714 | involved in, IEA
- Smc2 (structural maintenance of chromosomes 2): acts upstream of or within, IMP (occurs in oocyte) PMID:21795393
- Smc4 (structural maintenance of chromosomes 4): acts upstream of or within, IMP (occurs in oocyte) PMID:21795393 | involved in, IBA

Further genes annotated to more specific terms (107):
- Knl1 (kinetochore scaffold 1)
- Sirt7 (sirtuin 7)
- Brca2 (breast cancer 2, early onset)
- Rnf212b (ring finger protein 212B)
- Fbxo47 (F-box protein 47)
- Zwint (ZW10 interactor)
- Hormad1 (HORMA domain containing 1)
- Ska1 (spindle and kinetochore associated complex subunit 1)
- Meiob (meiosis specific with OB domains)
- Majin (membrane anchored junction protein)
- Zcwpw1 (zinc finger, CW type with PWWP domain 1)
- Prdm9 (PR domain containing 9)
- Morc2b (microrchidia 2B)
- Msh4 (mutS homolog 4)
- Sycp1 (synaptonemal complex protein 1)
- Sycp3 (synaptonemal complex protein 3)
- Mael (maelstrom spermatogenic transposon silencer)
- Sgo2b (shugoshin 2B)
- Dnmt3c (DNA methyltransferase 3C)
- Mcmdc2 (minichromosome maintenance domain containing 2)
- Trip13 (thyroid hormone receptor interactor 13)
- Ska2 (spindle and kinetochore associated complex subunit 2)
- Tex12 (testis expressed 12)
- 1700028K03Rik (RIKEN cDNA 1700028K03 gene)
- Terf1 (telomeric repeat binding factor 1)
- Syce3 (synaptonemal complex central element protein 3)
- Syce1 (synaptonemal complex central element protein 1)
- Meioc (meiosis specific with coiled-coil domain)
- Bend2 (BEN domain containing 2)
- Ddb1 (damage specific DNA binding protein 1)
- Ehmt2 (euchromatic histone lysine N-methyltransferase 2)
- Ttk (Ttk protein kinase)
- Syce2 (synaptonemal complex central element protein 2)
- Ccne2 (cyclin E2)
- Ccne1 (cyclin E1)
- Spata22 (spermatogenesis associated 22)
- Psmc3ip (proteasome (prosome, macropain) 26S subunit, ATPase 3, interacting protein)
- Washc5 (WASH complex subunit 5)
- Mnd1 (meiotic nuclear divisions 1)
- Rad21l (RAD21-like (S. pombe))
- Haspin (histone H3 associated protein kinase)
- Shoc1 (shortage in chiasmata 1)
- 4930447C04Rik (RIKEN cDNA 4930447C04 gene)
- Mei4 (meiotic double-stranded break formation protein 4)
- Msh5 (mutS homolog 5)
- Asb7 (ankyrin repeat and SOCS box-containing 7)
- Bag6 (BCL2-associated athanogene 6)
- Mei1 (meiotic double-stranded break formation protein 1)
- M1ap (meiosis 1 associated protein)
- Ago4 (argonaute RISC catalytic subunit 4)
- Gcna (germ cell nuclear acidic protein)
- Mre11a (MRE11A homolog A, double strand break repair nuclease)
- Kash5 (KASH domain containing 5)
- Plk1 (polo like kinase 1)
- Ndc1 (NDC1 transmembrane nucleoporin)
- Pttg1 (pituitary tumor-transforming gene 1)
- Espl1 (extra spindle pole bodies 1, separase)
- Rnf212 (ring finger protein 212)
- Ncaph2 (non-SMC condensin II complex, subunit H2)
- Syce1l (synaptonemal complex central element protein 1 like)
- Ccnb2 (cyclin B2)
- Spo11 (SPO11 initiator of meiotic double stranded breaks)
- Stag3 (STAG3 cohesin complex component)
- Top2a (topoisomerase (DNA) II alpha)
- Iho1 (interactor of HORMAD1 1)
- Spdya (speedy/RINGO cell cycle regulator family, member A)
- Washc1 (WASH complex subunit 1)
- Ccnb1ip1 (cyclin B1 interacting protein 1)
- Cep63 (centrosomal protein 63)
- Fancd2 (Fanconi anemia, complementation group D2)
- Actr3 (ARP3 actin-related protein 3)
- Terb2 (telomere repeat binding bouquet formation protein 2)
- Atm (ataxia telangiectasia mutated)
- Golga2 (golgin A2)
- Mlh3 (mutL homolog 3)
- Terb1 (telomere repeat binding bouquet formation protein 1)
- Ppp2r1a (protein phosphatase 2, regulatory subunit A, alpha)
- Sun1 (Sad1 and UNC84 domain containing 1)
- Skp1 (S-phase kinase-associated protein 1)
- Brip1 (BRCA1 interacting protein C-terminal helicase 1)
- Tex11 (testis expressed gene 11)
- Hormad2 (HORMA domain containing 2)
- Ube2b (ubiquitin-conjugating enzyme E2B)
- Ska3 (spindle and kinetochore associated complex subunit 3)
- Meikin (meiotic kinetochore factor)
- Spidr (scaffolding protein involved in DNA repair)
- Ncapd3 (non-SMC condensin II complex, subunit D3)
- Ndc80 (NDC80 kinetochore complex component)
- Rec8 (REC8 meiotic recombination protein)
- Wapl (WAPL cohesin release factor)
- Cenpe (centromere protein E)
- Fbxo5 (F-box protein 5)
- Tex19.1 (testis expressed gene 19.1)
- Septin1 (septin 1)
- Cenpv (centromere protein V)
- Syde1 (synapse defective 1, Rho GTPase, homolog 1 (C. elegans))
- Cpeb1 (cytoplasmic polyadenylation element binding protein 1)
- Tex15 (testis expressed gene 15 meiosis and synapsis associated)
- Ankrd31 (ankyrin repeat domain 31)
- Dcaf13 (DDB1 and CUL4 associated factor 13)
- Actr2 (actin related protein 2)
- Fmn2 (formin 2)
- Dmc1 (DNA meiotic recombinase 1)
- Sgo2a (shugoshin 2A)
- Aspm (abnormal spindle microtubule assembly)
- Aurka (aurora kinase A)
- Pten (phosphatase and tensin homolog)

Identifier: GO:0045132
Parent terms: is a nuclear chromosome segregation; is a meiotic cell cycle process; part of meiotic nuclear division
Child terms with annotated genes: male meiosis chromosome segregation (4); female meiosis chromosome segregation (8); meiotic chromosome movement towards spindle pole (3); homologous chromosome segregation (82); meiotic spindle elongation (1); meiotic chromosome separation (8); meiotic metaphase chromosome alignment (6); meiotic spindle assembly (18)
